# mannosyl-inositol phosphorylceramide metabolic process

Organism: Candidozyma auris
Source: Gene Ontology annotations
Aspect: biological process
Evidence codes: IEA electronic annotation

The chemical reactions and pathways involving mannosyl-inositol phosphorylceramide, any lipid with a phosphodiester bridge between an inositol residue and the ceramide group which contains a phosphoryl (-P(O)=) groups and a mannose derivative.

Genes annotated directly (2):
- B9J08_001759: acts upstream of or within, IEA
- B9J08_002536: acts upstream of or within, IEA

Further genes annotated to more specific terms (1):
- B9J08_003885

Identifier: GO:0006675
Synonyms: mannose inositol phosphoceramide metabolic process; mannose inositol phosphoceramide metabolism; mannose-inositol-P-ceramide (MIPC) metabolic process; mannose-inositol-P-ceramide (MIPC) metabolism; mannosyl-inositol-phosphorylceramide metabolism; MIPC metabolic process
Parent terms: is a inositol phosphoceramide metabolic process; is a glycosphingolipid metabolic process
Child terms with annotated genes: mannosyl-inositol phosphorylceramide biosynthetic process (1)
